h (hairy)
Drosophila melanogaster, ChIP-Atlas target genes

Method: ChIP-seq peaks within 1 kb of the transcription start site, averaged over public experiments; at most 1,000 genes are listed

Genes ranked by mean peak score (1000):
ORY, CG43711, CG34299, Mob2, tna, Ptpmeg2, ssh, Nmnat, gammaCOP, fy, emb, Ubr1, unk, l(1)G0289, dachs, CheA29a, CG32679, CG31041, alph, CG14657, Ubqn, Sirt4, dome, CG4119, CG31516,
aux, Tak1, rogdi, Ube3a, EDTP, CG7600, stl, CycB, CG10565, Atx2, Zmynd8, tant, Jon65Ai, VhaPPA1-1, Usp1, Hsp60A, Arp2, Pfdn5, mRpL47, Kdm3, CG8176, RhoGAPp190, kibra, Svil, snf,
Pp4-19C, CG6325, Cdk7, cactin, rngo, Cdc50, asp, Ykt6, hdm, Hacl, Vps36, PIG-N, PolrMT, mRpL42, Liprin-beta, eIF4A, CG14339, udd, Snx27, Nrg, Cul4, CG30389, Vps16A, TrpRS, Kap3,
CG34348, Syt14, Pomp, CG9795, CG15117, botv, tok, sra, Nmd3, grn, Dim1, CG17776, CG13630, Bin1, Tfb1, Crtc, Rtnl1, pico, Nup205, Meltrin, Capr, pen-2, Ote, msl-3, ClC-c,
CG5235, BBS1, kz, HDAC6, Galphaq, fs(1)K10, CG9114, CG8366, CG7394, CG45086, Ythdc1, CG2224, CG12163, CG12010, CDase, P5CDh2, CG5885, CG4598, CG34148, toc, ND-ASHI, Fum1, CG5510, CG42788, Tsp39D,
Sym, shtd, Nup75, Nf-YB, MED9, mdy, Madm, Ire1, CG6299, CG6294, CG5902, CG42518, CG13603, Mrm2, CG10462, PolA1, CG7326, Dora, Mocs2B, Mocs2A, Gp150, Dpit47, Clbn, Adf1, Tpr2,
TER94, RpL7, Ripalpha, cpb, Prp40, CG3407, alpha4GT1, Vps39, kuz, eIF1A, B4, Rab14, pan, Npl4, l(2)34Fd, eIF2alpha, CG11200, Sec24CD, rb, Muc26B, lobo, hts, Dys, CHOp24, CG8617,
CG5674, Dpm3, CG12391, cert, CalpA, ytr, eIF6, LRR, Coq9, CG30496, wake, osa, loco, Ent1, AIMP3, Spt7, mad2, CG9175, CG4612, CG4281, CG15814, Brca2, omd, Mdh2, lmgB,
lmgA, flfl, CG7168, CG17834, CG14762, Ccdc85, Spindly, IFT57, Girdin, dve, sp3, CG31344, MnM, Caf1-55, wapl, Trx2, T48, Rpn6, ro, Rga, Nrd1, MME1, Hml, CG31908, CG3156,
CG1847, CG18273, BTBD9, ave, Atu, Atg8a, l(1)G0020, PolA2, Cog4, CheA56a, CG6144, CG31064, CG30122, CG1789, wuho, Top3beta, NAT1, Eglp4, Ugt316A1, Sfxn2, mRpL11, HtrA2, gro, PolI, chk,
CG7881, CG45092, CG15073, Trc8, Tim8, Rubicon, Rab10, hop, CG5757, CG5555, CG5098, myd, CG17068, CG12713, Agpat4, Yip1d1, PhKgamma, Patronin, Paip2, mys, fs(1)h, eIF4G2, eIF3b, CG33111, Zw10,
Usp15-31, Taf7, RYBP, RpS28a, Regnase-1, Rbfox1, pug, Pop1, Mlc-c, Mgat2, Klp3A, IntS8, hebe, EMC1, CheB93b, CG9304, Hsdl2, CG46459, CG1663, CG14683, Axn, a6, Vps29, Ugt36A1, trio,
Tfb4, Abcd3, CG9205, CG8578, CG5916, Mic26-27, Cap-D2, Bub3, ArgRS, Sirt2, rept, Pgant3, p, otk2, mRpL21, Mms19, Kat60, hid, fra, CG8032, CG4360, Atpalpha, shi, Ntf-2r, CG12096,
bsf, Bap60, Tsr1, RpS7, RpL24-like, okr, M6, Glg1, CG5276, CG3558, Anp, Zdhhc8, Xrcc2, Tomosyn, Rpn9, Pop4, Phm, Pgant7, Pask, nmo, Nelf-A, milt, lva, inc, Hmgcr,
Hira, CG3337, CG14795, Lamtor1, Saysd1, CG10347, Cdc6, beg, BCL7-like, ATP7, Roc2, Psa, phtf, hfp, eIF3f1, dock, CG3862, CG3420, Buffy, CycT, CG3548, ATPsynF, Wdr62, Vha55, Taf10b,
Taf10, ssx, Spec2, Snx3, RpL13A, Osbp, CG9515, Dph4, Trf4-1, Tango6, Su(dx), px, Pif1B, Pif1A, Nak, lectin-22C, Ehbp1, dmpd, CG9922, CG16952, CG12112, CG11362, CCT7, Snp, rump,
Rab2, pr, neb, Mob4, Idh, dpr2, CG14054, CG13501, Vps13B, Ubc7, SMC3, mrj, eIF2Balpha, CG7798, Cubn2, CG14130, THADA, Sur-8, Srp54k, RpS13, RpL7-like, RIOK2, Raf, Nsun5, ND-B14.5A,
Manf, klar, JhI-21, Hers, GlnRS, Gen, Flo2, Fign, Doa, CSN8, chb, CG9581, CG9578, CG8837, CG42359, CG34164, CG33203, CG32590, CG14879, Grx5, BORCS6, Atg14, XNP, vimar, Liprin-alpha,
homer, enc, eIF4E6, CG6791, CG6700, CG5116, CG42724, CG42488, CG30156, CG2924, CG1951, CG17002, CG10616, CG10286, Trap1, MCPH1, HDAC4, CG4627, CG31683, CG18858, CG15743, Cdc23, Bap170, AQP, sta,
smo, Sar1, RpL6, mRpL40, dikar, CG17078, ArfGAP1, Pi3K68D, CG32280, Asciz, Zwilch, Tmtc3, Ptpmeg, Nup50, mth, MED25, mago, Hs6st, cyp33, cue, CG34194, CG1542, Asap, Smg5, smg,
Rpt6, RhoGAP93B, Rcc1, Hmr, G9a, Cisd2, CG5087, CG3038, CG30195, CG2852, CG2124, CG1636, CG15343, CG13096, CG11737, CG11263, Brd8, Ance, Rad60, Nnf1a, Lnk, HnRNP-K, EMC3, EloA, Dpy-30L1,
cyst, CG10600, Atf-2, Tlk, Slbp, Rpn2, Rala, Rab30, Prosalpha7, MTPAP, Ctr9, cmet, Nt5a, CG1671, CG10628, Dus3, Caper, cana, Ttc7, TfIIFalpha, tank, snRNP-U1-C, RpS10b, qkr58E-2, qkr58E-1,
Oatp74D, Lk, Brr2, gukh, Fit2, CG8613, CG6333, CG34039, CG12194, CG10516, CG1024, bin3, AGO2, a10, tth, tra2, Torsin, tej, Tango2, Sf3a1, SERCA, pod1, mnb, m-cup, Lpin,
lds, kermit, Irc, IKKbeta, heph, Det, CG9636, CG6788, CG5174, CG5013, CG4293, CG33722, CG18749, CG12868, Creld, CG10445, Cbp80, C3G, ari-2, Appl, sina, Rrp46, Pym, Pcyt1, Panx,
nuf, nan, Irp-1B, CG9485, CG32313, CG14434, Wnk, Su(var)3-9, sofe, Set, Rm62, Pka-R1, Pa1, Ntf-2, mrn, htk, hh, Fkbp12, elB, eIF2gamma, dlg1, disco-r, Kpc1, CG5478, CG42542,
CG3618, CG31122, CG3036, CG2186, CG2076, CG12301, CG10864, blp, AANATL4, wts, TMEM216, Socs36E, Socs16D, Pten, Npc2e, MAPk-Ak2, Lhr, Lap1, Fancl, dj-1beta, Cks85A, CG8206, eIF2A, CG4502, CG42699,
CG31279, CG17681, CG11679, Bap55, Agps, SoxN, Pep, Ns3, Nph, Nlp, Mtch, mRpL13, Mkp, l(3)76BDm, eIF3c, CG34140, CG14770, CG10602, CCHa1-R, asf1, Top2, Rab3-GAP, kug, CG6592, CG10026,
Cep97, Zip99C, vib, tws, polybromo, Pif1, hyd, FucT6, D1, CG8312, CG34133, CG31776, bocks, U2A, SF2, Prosap, pad, CG6724, CG31021, CG2246, CG17127, Smurf, Skel, sgll, RpL36,
Rho1, Reps, MYPT-75D, Mybbp1A, mkg-p, mew, Magi, l(2)gd1, fz4, for, fand, FAM21, ergic53, disco, CG9967, CG9406, CG8414, CG7914, CG6191, CG45088, CG43844, Tpt, CG30105, CG2993, CG15742,
CG14194, CG13667, CG11180, Rb97D, qless, pch2, ms(3)K81, mRpS18A, mRpL32, mge, kel, fal, CG5500, CG42525, CG3663, CG31460, CG18596, CG15118, CG15111, CG14958, CG11857, z, raskol, Pvr, Ppcs,
His4:CG33909, His4:CG33905, His4:CG33903, His4:CG33901, His4:CG33889, His4:CG33887, His4:CG33885, His4:CG33883, His4:CG31611, His3:CG33866, His3:CG33863, His3:CG33860, His3:CG33857, His3:CG33854, His3:CG33851, His3:CG33848, His3:CG33845, His3:CG33842, His3:CG33839, His3:CG33836, His3:CG33833, His3:CG33830, His3:CG33827, His3:CG33824, His3:CG33821,
His3:CG33818, His3:CG33815, His3:CG33812, His3:CG33809, His3:CG33806, His3:CG33803, His3:CG31613, His3.3B, Grip75, CkIalpha, CG6695, CG31125, boi, Stt3A, stc, Polr3D, RanBPM, pyd, Prp8, mus304, MED7, hrg, Ge-1, gb, CG5815,
CG4853, CG34253, CG32706, CG13177, Cap-H2, bves, beag, Ada, xit, Uev1A, Task7, Nf-YC, mor, Membrin, Hel89B, Fpgs1, CG1463, Bre1, alpha-Man-IIa, Wwox, vers, Sfmbt, Rab11, ND-B14.5B, Eip63E,
CG5439, CG43925, CG12818, Bruce, tef, stck, Spc25, SMC5, Rtf1, RpS30, RpL32, Ppt1, Ogg1, Nup98-96, Nf-YA, mRF1, mip120, mbc, l(1)10Bb, grsm, Gapvd1, dor, dod, CycA, CRIF,
CG9426, CG8861, CG8010, CG7945, CG7943, CG17065, CG10555, Cdk2, Bet3, Ssdp, SPoCk, rux, RpL30, OstDelta, MCTS1, CG7985, CG14488, brk, TTLL4B, Syx18, Surf4, SRPK, Srp19, rod, qm,
pygo, Pp1alpha-96A, nonC, ND-ACP, His2B:CG33910, His2B:CG33908, His2B:CG33906, His2B:CG33902, His2B:CG33900, His2B:CG33888, His2B:CG33886, His2B:CG33884, His2B:CG33880, His2B:CG33878, His2B:CG33870, His2B:CG17949, dup, CG8490, CG31301, caps, BubR1, Atx-1, atl, Uba4, Rbbp5,
r2d2, mRpL51, Kpc2, Herp, hay, eRF1, CG8064, CG42535, CG34001, indra, CG14312, RpL34a, nero, Mccc1, CG1910, Trmt61, Acf, twin, Taf13, Sox14, ScpX, RpL13, pbl, nesd, Mapmodulin,
Lam, I-2, Hel25E, Fas1, E2f1, Dref, cid, CG9215, CG8281, CG8097, CG7341, CG32195, CG17597, Ccdc114, CG14834, cbc, cav, X11L, Ubc2, Tsp97E, stwl, Src42A, RpL37-1, ref(2)P, mRpL4,
Klp68D, InR, Grip128, Gmd, GCS2beta, fs(1)Yb, Fancm, ec, CG9776, CG9135, CG7920, CG7632, CG6136, CG5886, CG5131, CG5114, CG4554, CG4440, CG3919, CG3792, CG31229, CG2701, CG14545, CG11309, Ccm3,
c12.2, c12.1, Alg14, Ack, wdb, Vps45, UQCR-14, TyrRS, Top1, TAF1C-like, Cyfip, Sps1, Smyd5, Rrp42, RpS29, RpS25, Prosbeta1, pins, pic, PGAP3, Pez, Oga, MESK2, MEP-1, larp
